GO0007568 aging
Homo sapiens, miEAA, miRWalk GO mature

microRNAs (119):
- hsa-miR-519a-3p
- hsa-miR-633
- hsa-miR-342-5p
- hsa-miR-183-5p
- hsa-miR-204-5p
- hsa-miR-429
- hsa-miR-296-3p
- hsa-miR-33a-5p
- hsa-miR-505-3p
- hsa-let-7a-5p
- hsa-miR-449c-5p
- hsa-miR-378a-5p
- hsa-miR-106a-5p
- hsa-miR-146a-5p
- hsa-miR-320c
- hsa-miR-342-3p
- hsa-miR-132-3p
- hsa-let-7e-5p
- hsa-miR-203a-3p
- hsa-miR-106b-5p
- hsa-miR-200b-3p
- hsa-miR-26a-5p
- hsa-miR-423-3p
- hsa-miR-16-5p
- hsa-miR-455-3p
- hsa-miR-18a-3p
- hsa-miR-877-5p
- hsa-miR-760
- hsa-miR-17-3p
- hsa-miR-133a-3p
- hsa-miR-148b-3p
- hsa-miR-96-5p
- hsa-miR-769-3p
- hsa-miR-550a-5p
- hsa-miR-133b
- hsa-miR-25-3p
- hsa-miR-125b-5p
- hsa-miR-125a-5p
- hsa-miR-766-3p
- hsa-miR-1226-5p
- hsa-miR-26b-5p
- hsa-miR-24-3p
- hsa-miR-877-3p
- hsa-miR-320a-3p
- hsa-miR-98-5p
- hsa-miR-17-5p
- hsa-miR-1226-3p
- hsa-miR-30a-5p
- hsa-miR-122-5p
- hsa-miR-18b-5p
- hsa-miR-421
- hsa-miR-130b-3p
- hsa-miR-30b-5p
- hsa-miR-615-3p
- hsa-miR-149-5p
- hsa-let-7f-5p
- hsa-miR-21-5p
- hsa-miR-590-3p
- hsa-miR-101-3p
- hsa-miR-10a-5p
- hsa-miR-1301-3p
- hsa-miR-769-5p
- hsa-miR-375-3p
- hsa-miR-126-3p
- hsa-miR-18a-5p
- hsa-miR-24-2-5p
- hsa-miR-100-5p
- hsa-miR-221-3p
- hsa-miR-200c-3p
- hsa-miR-99a-5p
- hsa-miR-34a-5p
- hsa-miR-145-5p
- hsa-miR-99b-3p
- hsa-miR-324-5p
- hsa-miR-196a-5p
- hsa-miR-32-5p
- hsa-miR-28-3p
- hsa-miR-93-3p
- hsa-miR-29a-3p
- hsa-miR-193b-3p
- hsa-miR-30c-2-3p
- hsa-miR-141-3p
- hsa-miR-196b-5p
- hsa-miR-22-3p
- hsa-miR-30c-5p
- hsa-miR-146b-5p
- hsa-miR-335-5p
- hsa-miR-504-5p
- hsa-miR-361-5p
- hsa-miR-92b-3p
- hsa-let-7b-5p
- hsa-miR-484
- hsa-miR-23b-3p
- hsa-miR-181b-5p
- hsa-miR-186-5p
- hsa-miR-124-3p
- hsa-miR-200a-3p
- hsa-miR-224-5p
- hsa-miR-194-5p
- hsa-miR-1-3p
- hsa-miR-103a-3p
- hsa-miR-29c-3p
- hsa-miR-93-5p
- hsa-miR-222-3p
- hsa-miR-708-5p
- hsa-miR-15a-5p
- hsa-let-7c-5p
- hsa-miR-215-5p
- hsa-miR-155-5p
- hsa-miR-433-3p
- hsa-miR-744-5p
- hsa-miR-192-5p
- hsa-miR-92a-3p
- hsa-miR-1260b
- hsa-miR-19b-3p
- hsa-miR-423-5p
- hsa-miR-7-5p
- hsa-miR-378a-3p
- hsa-miR-27b-3p
